Gene list: septopallidal part of the olfactory tuberculum
Species: Mus musculus
Database: Enrichr library Allen Brain Atlas
Set type: genes expressed above or below the brain average in a brain structure
Resource: http://www.brain-map.org/

Up-regulated or higher (301):
Aaas, Aadac, Accs, Acer3, Acsm5, Acy1, Adam12, Adamts18, Adcy5, Adgrd1, Adora2a, Afm, Aldh1l2, Alkbh8, Alox12, Alx3, Ang, Angptl7, Apex2, Aqp7, Arl6, Armcx3, Art5, Atp6v0a4, Avpr1a,
Bet1, Birc3, Boc, Bpifb1, Brdt, Bsnd, C14ORF180, C17ORF58, C1ORF53, C1qtnf3, C20ORF195, C2ORF44, C2ORF73, Cartpt, Cav1, Ccdc146, Ccl19, Cd300ld, Cd53, Cd74, Cdhr3, Cdx4, Cebpe, Chad, Chmp1b,
Chn2, Chpt1, Cinp, Clcc1, Cln3, Col4a2, Colec11, Crabp2, Crip1, Crisp2, Crybg3, Ctns, Cxcl10, Cxcr2, CYP21A2, Cyp26a1, Ddx5, Degs2, Derl3, Dmbt1, Dpp4, Dpyd, Dram1, Drd1, Drd2,
Drd3, Ears2, Ebf4, Efhc2, Efhd1, Emp3, Eno4, Enox2, Erlin1, F3, Fastkd5, Fcgr2b, Fgd6, Fgf8, Fgl2, Filip1, Flrt3, Foxl1, Foxs1, Fxyd4, Fzd10, Galnt4, Gbx1, Gcnt3, Gdpd3,
Gnal, Gng7, Gpr149, Gpr6, Gpr83, Gpr88, Gprin3, Grap2, Gstcd, Hacl1, Haus4, Hck, Heatr1, Hnf4a, Hoxa10, Hscb, Hsd3b1, Hsd3b7, Htr4, Ifit1bl2, Il13ra1, Il17b, Il1rl1, Inf2, Insl5,
Isl1, Islr, Itgal, Itk, Jmjd8, Kcna5, Kcne4, KIAA1751, Klhl10, Kprp, Krt14, Krt15, Kti12, Lamb2, Lamc3, Lcn2, Ldb2, Lenep, LGALS9B, Lhx6, Lingo3, Lipt1, Lman1l, Lox, Lrrc10,
Lrrc38, Lrrc63, Magt1, Mapk7, Masp2, Mbd3l1, Mchr1, Mcm4, Mettl21a, Mfsd6l, Atr, MMP23B, Mob3b, Mogat1, Morn3, MRGPRX4, Ms4a8a, Msln, Mtm1, Muc13, Mustn1, Myl12b, Mylk, MZT2A, Naaladl2,
Nfkbid, Nhej1, Nipal4, Nipsnap3a, Nlrp9b, Noxa1, Npy1r, Nr2c1, Nrg4, Ntrk1, Nudcd2, Nufip1, Nufip2, Nupr1, Odf1, OR1I1, Or52i2, Or6s1, Otof, Pacrgl, Panx3, Pck1, Pde10a, Pdia5, Pdik1l,
Pdyn, Pebp4, Peli1, Peli2, Penk, Pgc, Phlda1, Pik3cg, Pla2g3, Plac1, Pold1, Pou2f3, Ppp1r2, Prap1, Prom2, Prss36, Psma8, Pttg1ip, Pus10, Pwp1, Rarres2, Rasd2, REG1A, Rgs20, Rgs9,
Ric8b, Ripk3, Rlbp1, Rnase1, Rnasel, Robo1, Rtl3, Rxrg, S100a8, Sass6, Scara5, Serpina9, Sertad4, Sft2d2, Sgcd, Sgcz, Shq1, Shroom1, Sigirr, Slc16a10, Slc18a3, Slc22a2, Slc25a24, Slc25a29, Slc26a3,
Slc2a9, Slc5a11, Slc6a13, Slc6a6, Smc5, Smc6, Smtn, Smurf2, Snx11, Snx25, Spaca7, Spag11b, Ssh1, Stab1, Syde2, Sytl5, Tac1, Tacr1, Tbc1d10c, Tcerg1l, Tcf21, Tead4, Terf1, Thap1, Tmem121,
Tmem161b, Tmod1, Tmtc2, Tomm70a, Trat1, Tspan32, Ttll4, Txnrd2, Tyw1, Upb1, Vangl2, Vav1, Vezf1, Vkorc1, Vps37c, Wdr72, Wfs1, Wnt16, Wnt2, Xpc, Ythdf2, Zbp1, Zcrb1, Zg16, Zp2,
Zswim6

Down-regulated or lower (300):
6430548M08Rik, Ablim1, Acaca, Acss2, Actr6, Adipor2, Adprhl1, Adsl, Ahdc1, Aifm3, Ak8, Aldh7a1, Allc, Amph, Amtn, Ankrd35, Anln, Antxr1, Anxa10, Ap1g2, Ap4e1, Apba1, Apex1, Armc3, Astn2,
Atg3, Atg4b, Atp13a2, Atp6v1g2, Bach1, Bbs1, Bcap31, Bend6, Blnk, Brd9, Bst1, C11ORF95, C1ORF111, C1rl, Cadm3, Cadps, Casc3, Cbx4, CCT8L2, Cd82, Cdh22, Cdk16, Cdk5rap2, Cdkl1, Cdr2,
Cenpw, Chchd7, Chrna4, Chst8, Cisd3, Clasp1, Cldn14, Clk1, Clk3, Cnot2, Cntn2, Cox18, Cpeb3, Crygc, Cthrc1, Cul9, Cwf19l2, CXORF21, CYHR1, Dapk3, Ddhd2, Ddx20, Ddx59, Dhx37, Dip2a,
Dixdc1, Dock9, Dolk, Drg2, Dvl1, Efna5, Efr3a, Ei24, Eif4b, Elovl7, Eme1, Ephb2, Erp44, Fads3, Fam107b, Fam149a, FAM205A, Fastkd1, Fktn, Flywch2, Fn3k, Fnbp1, Fndc4, Foxi2, Foxr2,
Frmd5, Galnt6, Gdpd2, Glrx3, Gls2, Gls, Glt8d2, Gnas, Gnat1, Gpatch2, Gria4, Grm8, Hcn1, Hddc2, Herc2, Hipk2, Hmbox1, Hmx3, Hp, Hsd11b2, Hsh2d, Htr2b, Htra2, Igfals, Il12b, Inhbb,
Inpp5d, Inpp5e, Insig1, Insr, Ipmk, Iqgap1, Irak4, Kcna2, Kcnh7, Kcnj3, Kcnn1, Kcnq2, Kctd3, Kif1c, Kif20a, Kif3c, Klhl26, Klhl4, Kremen2, Lamp1, Lax1, Lgsn, Lig3, Lig4, Limk1,
Lrfn2, Lrrc23, Lrrc8b, Lrrcc1, Ltbp3, Ltbp4, Ltn1, Maea, Ebf3, Marchf1, Mast1, Mbd1, Mical2, Mpdz, Mrgprf, Mrpl52, Mrps34, Mrrf, Mtrr, Mybl2, Myo7a, Nars1, Naxe, Nckipsd, Ncor2,
Ndufa6, Nfic, Nid1, Nox3, Npdc1, Nrn1, Nsrp1, Nudt12, Odf2, Or56a3, Orai3, Otud7b, Otx2, Papln, Pard6a, Pcdha7, Pcsk6, Pdgfa, Pex5l, Pgap6, Pgk1, Phf20, Pla2g7, Plcxd3, Poglut1,
Polr1c, Polr2a, Polr2f, Polr3k, Pomp, Ppfibp2, Preb, Prokr1, Psd4, Psmb3, Ptpn3, Rad23b, Rap1gap2, Rarres1, Rbfa, Rbmx, Rdm1, Rdx, Rhobtb1, Rnd1, Rtp4, Rwdd1, Sack1e, Samm50, Sanbr,
Scamp1, Scel, Scml4, Sec23a, Sec24b, Sele, Selenom, Sema4d, Sema4f, Septin3, Septin7, Serpini1, Sgms2, Sgpp2, Sgsm3, Sh3gl2, Shc4, Slc12a2, Slc24a1, Slc2a2, Slc2a6, Slc30a3, Nat2, Spin4, Spns2,
Srp19, Srsf11, Stard10, Stk25, Stk39, Stoml2, Stx8, Styk1, Sv2b, Synj1, Taf4b, Taf6l, Tbata, Tbc1d1, Tbc1d25, Tigd2, Tm4sf1, Tmem102, Tmem163, Tmem59l, Tmem8b, Tpcn1, Trim14, Trim16, Trim3,
Trim50, Tsen2, Ttc19, Ttll7, Tubb2b, Tubb4a, Tut4, Ubash3b, Ubxn8, Uncx, Ush2a, Usp14, UTP14C, Vps13a, Wls, Wscd1, Ypel4, Zbtb4, Zbtb6, Zcchc2, Zfp128, Zfp704, Zmat2, ZNF773
